Organism: Homo sapiens
Source: Harmonizome dataset HMDB Metabolites of Enzymes
Set type: metabolite
Association: protein-metabolite associations by manual literature curation
Measurement: association by literature curation

Genes (42):
PLA2G1B PLTP PLA2G5 PISD PLA2G12B ATP8A1 ATP8B3 PLA2G2E SELENOI PEBP1 PLA2G4B NAPEPLD ABHD4 ATP11C PLSCR5 CEPT1 PLSCR1 PLA2G10 PLA2G6 PLSCR4 PLA2G2D PLD3 ATP10B ATP11A PLSCR3
ATP9A ATP8B4 PLA2G4A PLA2G3 ATP10D ATP8B2 PLA2G2F ATP10A PEMT ATP8B1 PLSCR2 PLD2 PLD1 PLD4 PEBP4 ATP11B ATP8A2

Set: PE(18:3(9Z,12Z,15Z)/18:2(9Z,12Z))
Link: http://www.hmdb.ca/metabolites/HMDB09159
